Organism: Homo sapiens
Source: Enrichr library Rare Diseases AutoRIF ARCHS4 Predictions
Set type: genes associated with a disease
Resource: https://amp.pharm.mssm.edu/geneshot/

Genes (200):
PPP1R9B, TMEM259, ITM2B, TNFRSF14, ARHGAP4, TYROBP, APOBR, TMBIM1, HLA-E, TPP1, RAB5C, FCGRT, PLCB2, CYTH1, OGFR, LILRB2, TAP1, IL10RA, STXBP2, PPP6R2, SBNO2, CYTH4, CD14, FAM53B, IRF9,
ITGAX, TMEM127, CAMTA2, MGRN1, SQOR, GRK2, SPI1, SH3BP1, LRCH4, MVP, LAPTM5, HLA-A, CEBPB, AP5Z1, TSC22D4, SUN2, ARHGEF1, TNIP1, ARHGAP27, NADK, ACSL1, GPSM3, STK40, NUCB1, ARL8A,
YPEL3, PPM1M, MINK1, DBNL, HLA-B, NCF2, HCLS1, THEMIS2, ABHD17A, PNPLA6, SBF1, TPCN1, CD68, DPP7, SIRPA, DENND4B, TNK2, SMAP2, C1QC, ZNF865, PSAP, BCL3, GRN, LSP1, EFHD2,
ZSWIM8, TRAPPC14, UNC93B1, MAP3K11, RIN3, GRINA, WDTC1, HLA-DRB1, NCF1C, ZMIZ2, IRF5, GAS7, PIK3R5, SIGLEC9, CLCN7, PILRA, LRP10, CSK, CTSH, ARRB2, ALOX5, TCIRG1, ITPK1, ARSA, PTK2B,
TOM1, IFNGR2, SIPA1, ACADVL, SLC15A3, MAN2B1, ZNF710, KCNAB2, PTPN6, VASP, HLA-DMB, DGKZ, CTSZ, CTDSP1, RHOG, WBP2, LRRC25, ARHGEF10L, HCK, TOLLIP, EHBP1L1, KCNQ1, IFI30, CYBA, MYO9B,
OSCAR, ADAM8, PPP1R12C, ABTB1, PRKCD, MGAT1, ANXA11, FMNL1, LGALS9, GMIP, ALDH2, NINJ1, TNFSF12, IQSEC1, DNM2, SECTM1, TGFB1, CTSD, EMILIN2, TYK2, CTSS, CORO7, MAN2C1, CD4, KLF13,
CHMP4B, SLC38A10, TYMP, PARP10, TLE5, AGPAT3, RXRA, FBRS, RPS6KA1, EML3, WAS, USF2, RAPGEF1, GNAI2, ANAPC2, HDAC10, GAK, DNAJB2, SLC66A2, MAPKAPK2, TFE3, TNFSF13, GAA, NAPA, STAT6,
CST3, CBX7, MAPK8IP3, ARHGEF2, TNFRSF1B, WDR81, ARHGAP45, LILRB3, PLEKHO1, NCF1, ARHGAP30, VSIR, SLC43A2, RALGDS, HLA-DPB1, CSF1R, TFEB, PPP1R18, ABR, PLEKHM2, ARAP1, PLEKHO2, C1QA, PRKACA, RASSF4

Gene set: Narcolepsy
